# ZNF747 (zinc finger protein 747)

Organism: Homo sapiens
Source: ChEA3 tissue library, other lower GI
Content: genes co-expressed with the factor in samples of this tissue

Co-expressed genes (300):
STUB1, GPS2, GABARAP, CWC15, EIF4E2, TMEM258, AAMDC, RBM8A, NDUFA2, NDUFV2, VPS28, RPS15, NDUFS7, KRTCAP2, TMA7, UQCRQ, COX5B, PHPT1, NDUFA3, SELENOW, OTUB1, S100A13, PSMB3, IDH3G, NBDY,
ABCF1, C19orf25, ATP5MF, OST4, FKBP2, YIPF2, RPS21, POLR2I, FRG1HP, TCF25, TMEM256, ATP5ME, ROMO1, ZNHIT1, SYF2, SSR4, RPL36AL, POLR2L, NME3, ELOB, MED11, PQBP1, SSNA1, U47924.6, MRPL41,
PA2G4, TRAPPC5, COX7B, EFNA4, SNF8, KNOP1, PSMG3, NDUFV3, SERF2, RPS28, FAU, UQCR11, MESD, ADRM1, H4C3, NDUFB2, TBCA, MZT2B, COX4I1, NME2, COX6A1, MRPS21, MZT2A, EIF2S2, NDUFB11,
GTF2F1, NDUFA13, PET100, UQCR10, RPP21, MRPL52, GADD45GIP1, PMPCA, EMG1, PDAP1, DRG1, NDUFB8, UBL5, SNRNP27, ASB6, ATP6V1F, UQCC2, COX7A2, NDUFS5, SNRPD3, NAA38, COX6C, NDUFS8, TIMM8B, PFDN1,
RPL23A, TMEM208, DHRS7B, MIF, NDUFB7, TRIOBP, PFDN5, TECR, BLOC1S1, COX7C, PDCD5, COX6B1, MRPL55, RPL38, EMX2, ORAI2, WDR70, TRMT112, RPL36, SLC50A1, ATP5IF1, DGUOK, COX8A, FAM32A, COPE,
BRD3, TMA16, NELFE, SURF6, NDUFA11, COXFA4, C12orf57, NDUFAF3, CCDC174, TRAPPC1, UXT, COG8, RNF181, MICOS13, MYL6B, EEF1D, CARHSP1, EDF1, FAAP20, TIMM44, GPX4, MMP24OS, KIF22, SCNM1, RNASEK,
PSMC3, NRDE2, HSPBP1, LSM7, SELENOS, ATP5F1D, BCL7C, AC016739.2, COMMD4, TIMM10, TAF11, CHMP2A, EIF3CL, ATP5MG, UFC1, SCAND1, NDUFA12, NDUFC1, NUDT14, SIL1, SNU13, UBA52, TMCO1, TOMM7, LDLRAD2,
NOL12, TXNDC17, CSNK2B, NEDD8, ARF5, CFDP1, MPG, GNPTG, MIEN1, TMEM134, FAM133B, FAM234A, MRPL48, DPM3, PFDN2, SH3BGRL3, NDUFB9, EMC9, C11orf98, MRPL57, POLR2J, PLOD3, RELA, H2AJ, DDT,
SRP14, TXN2, RPS10, TOMM40, EBP, RPS9, NMT1, TZMP1, XRCC1, SNRPC, ARMH4, TRMT1, HM13, TMSB4XP4, TOMM6, MTX1, ALG3, PMS2P1, EMC4, C19orf53, CIAO3, CBY1, FAM89B, MPDU1, TMEM223,
DYNLRB1, CCDC124, NSRP1, MED19, CNPY3, SNUPN, ATP5MJ, RBX1, RFX1, HMOX2, ANAPC11, RABAC1, COPS9, MAP1S, ZBTB45, SSU72, AURKAIP1, BTF3, DPY30, SFI1, RAD9A, EIF6, FSAF1, RNF7, NKAP,
TRUB2, BANF1, UQCRH, SIVA1, MAPK9, TMEM11, ABHD11, RAB13, CUTA, MRPS15, EMC3, RPL26L1, CIAO2B, MRPS12, HNRNPM, TOMM5, SELENOH, LAMTOR2, PSMD9, CTDNEP1, ARL6IP4, CISD3, NDUFB4, ATAD3A, CIRSR,
PI4KB, WDR83OS, ZCCHC17, BCAP31, ZFPL1, ID3, METTL26, INO80B, RPL7L1, NDUFA6, RP11-644F5.10, NME6, IMP4, LSM3, RPS27L, NDUFB10, CLPP, GFUS, ZNF3, RPAIN, SNRNP35, UBXN1, TMEM18, MRPS26, MRPL24
